Transcription factor: ZNF205 (zinc finger protein 205)
Organism: Homo sapiens
Source: TFLink, small- and large-scale evidence

Targets (1837):
CES2, HOMER2, ANKMY2, PTP4A2, ADAT1, MCM6, CHN2, RREB1, RBBP5, RAMAC, AKAP10, FAF1, EEF1AKMT4, TMEM248, CENPC, CNOT7, CETN3, NSL1, GHDC, FZD7, SPOCD1, TMCC2, ARID1B, ZNF221, LIMS1,
RASAL2, ATG4B, ARID5B, CCDC24, UBE3D, OSBPL11, NOMO3, ADRA1D, SRA1, CUL4B, FOSL2, MALRD1, HEATR1, ZNF84, ENO4, NDRG2, OTOP2, CCDC86, LCE3A, THTPA, ENTREP3, OGDHL, GPN1, PIGF, RHBDF1,
UPF3B, FAM199X, PGS1, ABCC12, ALKBH2, SPAG4, NCOA6, CLCN3, DET1, AGXT, QTMAN, SLC25A13, ANKRD17, NEDD9, ASIC1, SLC39A3, EME2, COMMD6, NKAIN1, HIC1, RESP18, YWHAE, MSLN, ILK, SLC9A7,
UEVLD, FMNL3, TBC1D13, BIN3, ZER1, CPNE8, ZNF2, CSNK1D, ASCC3, TYW3, ZNF627, CTBP1, ARRB1, MED12, SEL1L, SSB, WTAP, CDK4, GMEB2, BARHL1, CD274, SNAP47, NBAS, PSMA6, HUS1,
ZYX, C4BPB, LEMD3, NRDE2, CLK4, PDZD9, NOP58, SSTR5, PCCA, SLC12A1, SNF8, NR1H3, MAZ, CNTD1, FBXO38, FASTKD5, STXBP5L, CERS6, WSB2, FFAR4, FAABTP, BCKDK, MCM4, PSMB6, SLC8B1,
RPL3, C1orf105, HIBCH, GPS1, FAM162A, HEATR5A, NBPF3, ALCAM, RRBP1, ATXN2L, TMEM161B, TAFA5, AURKB, STOML2, ADAR, ABCA5, CXCL8, ANGPTL8, GTF2F2, PPP6R3, EEF1D, EIF2AK4, ABLIM2, AHSA2P, ACTB,
MAGOHB, PLPPR1, HMGXB3, MAP7D1, PDE6D, MC3R, NUBPL, TRIB1, TMEM169, RALGDS, PSMG2, TUBB4B, ZNF581, RAB3IL1, HPCAL1, PRLHR, GAB2, PRPF4, IFT38, SOWAHC, PIGC, PIM2, SPNS1, GSTA4, ENKD1,
POLDIP3, ADISSP, EXOSC8, ZNF180, SYT7, NIPA1, SLC25A25, CUEDC2, SPCS1, FKBP4, MKRN1, SLC9A5, CDC26, SERPINE1, AUTS2, FXR2, NOL10, SLIRP, USP30, HM13, DAGLB, APOA1, FXYD5, SLC7A6OS, POLR1H,
DDX51, TTC39C, CBFA2T2, CSNK1G3, ALDH1L1, RPL6, MAFA, AKAIN1, SGSM3, RPL10A, FBXO4, HMGA1, TAF5, EBAG9, DNPH1, TRIP11, ZFHX2, SERTAD3, SNX18, PPP2CB, CCDC88A, USP7, GOLGA7B, MTURN, FKBP1A,
ZNF398, EXOC3L1, MPI, LAMTOR3, UBE2I, CT62, RAP2C, GRM1, NDUFB7, GOLGA5, UQCC6, ARHGAP19, NDST2, RFC2, TTLL11, SLC25A36, FCSK, GATC, MED24, METTL2B, NAT8, CHMP7, CAB39, PGRMC2, C19orf12,
LYZ, DUS1L, NDRG3, LUC7L3, DDB1, ZNF26, ADGRA3, TIMM29, STAT1, XTBD1, RLIM, ANKRD20A4P, DEPP1, TARS2, RNF103, PARP1, NDOR1, MRAS, PIP5K1B, TMEM101, R3HDM2, PLSCR5, TTC1, ING4, LRRC28,
EIF2B3, RPS6, CFAP52, ZBTB34, SLC60A1, NDUFS3, TRIM59, WFS1, CTNNB1, MXI1, ZNF112, TMEM216, TFRC, CPD, SLC17A9, TEX10, PAQR4, AKAP9, NDUFAF1, UQCRC1, NRL, RPL24, USHBP1, ZNF816, ALKBH1,
SOX9, SPIRE1, PODXL2, CPLX2, HNF4G, SHANK2, MYC, VPS25, HBS1L, XYLB, USP53, CD2AP, PPP6R1, S100PBP, RAB14, KIF18A, FAM47E, ZNF605, ARHGAP24, COMMD1, CDKN1B, PROX1, PDSS1, NEUROD4, ATP6V0A1,
ATG12, RPL29, GSE1, YARS1, MDM2, YTHDF1, IER3, TASOR2, PRKCH, ACAA1, SARDH, ADGRB3, WDR11, KCTD3, UNC13A, ZBTB33, TACC1, AHCYL1, CIAO2B, LAPTM4A, NCOA4, PIP4P2, ABCC3, TMEM129, ZNF827,
CCND3, GCAT, PDE4C, PMP22, KCTD14, SAMD14, GRPEL2, HSF4, DENND2B, TFF3, MYO15A, INSR, MTTP, ANKMY1, NIF3L1, DNAH14, C12orf43, CAPRIN1, OXSM, SLC33A1, ADH4, SLC30A10, PTPN11, TVP23C, ZSCAN30,
HMGN3, DYNC2LI1, CYTH1, RNF144B, GPATCH2, PRR29, COX16, SLC38A2, HOOK2, PFKM, GRSF1, SCGN, TUBA1C, POLR2H, BACH1, HMOX1, TATDN1, UBE2H, TK1, FBXO46, LSAMP, FOXN3, EEF1AKMT2, PBK, TMBIM6,
GLRX3, PIGBOS1, HSPA1A, KIF2A, TBX6, METTL15, PLSCR1, EPN1, C1S, RNF11, MEIS2, ADAM29, KATNBL1, MEMO1, SYNJ1, LDLRAD4, SYT8, RELT, POMP, ALG10B, CLCC1, DRG2, CAMTA1, ANKRD36C, GSTCD,
METAP1D, LARP4B, ZDHHC18, RAD23A, CDH24, HDAC2, IL1RAP, ZDHHC24, KATNA1, UHRF2, LRRC47, SCG2, UPF1, LYPLAL1, PAAT, CRYBG1, CLK3, DECR2, LLGL2, SOCS3, CLDN16, COPS7B, UCHL3, TBP, VRTN,
MIX23, TSKU, RAB21, NSD3, SLC9B1, MBOAT2, ITGB5, TMEM179B, APOC3, FAM222B, SLC25A37, EPHX1, KCNH1, SMC1B, PIM1, NUDT1, SEMA6A, SOD2, TMEM254, ATMIN, RPL26L1, HNRNPLL, POFUT3, PCDHGB1, PCDHB2,
SULT1A2, CDADC1, MPDZ, ERBB2, SNRPB, IAH1, KCNK5, TLL2, SLC24A1, COIL, GOLGA8A, NCBP2, GNPAT, BZW2, RAB26, SPAG7, PKD1, ALKBH3, PRKDC, PHC2, TIAL1, CFAP206, OVCA2, GTF2H2C, ABLIM1,
PRRG2, ERCC5, TUBB2A, HSD3B7, SH2D6, IREB2, SFXN4, ARID1A, ADD3, TAF11, MOB3A, RASGRF1, NPPB, SLC37A3, GLS, ABT1, IPPK, CFL1, XPO1, ZCCHC12, MNAT1, FCF1, CYP2E1, CTDNEP1, GNAI3,
NEO1, LPCAT1, NKIRAS2, KDM3B, STX18, PLD2, TPH2, MOB4, PTPRN, EP400P1, MBD1, VIL1, SYNGR2, HAGH, USP2, GARS1, FRA10AC1, PIK3IP1, PSMB1, TRA2A, POFUT2, ZNF775, SEPTIN10, PRPF40B, EPHA1,
TBL1X, MRPL35, NRP1, RPL22, CD68, DIXDC1, GLUD1, LSM11, PNRC1, MUC1, F12, GTPBP4, DISP2, NUP43, MRPS34, UBXN1, PIGB, RFNG, SHLD2, BCL2L11, ACSL5, PKP4, DFFA, TARBP1, RGPD8,
KITLG, TFDP1, SFT2D3, KCNB1, CYRIB, TRIP4, CDK5RAP1, GRIN3A, PDPR, APBB2, SS18, INTS5, NDUFAF7, IL18R1, UBOX5, GCNT2, MAGED1, ZFP30, CLDN1, TPK1, PHB1, TTC19, PELP1, LMBR1, TGS1,
PSAP, FRS3, L3MBTL1, MRRF, MRPL9, UBE3B, SELENOM, SVIL, MFAP3, KCNH6, WDR62, FHOD3, AQP10, POTEF, ASMTL, TGDS, ADNP2, WHR1, TBCB, PDXK, ANAPC2, IGFBP6, CCZ1B, MERTK, CDKN2C,
NOS3, SH3GL1, NAPB, TYW1B, ZBBX, PCBP2, PRND, ZNF425, LSM2, KCNC1, BATF2, C1RL, IPO13, SCFD1, FAM228B, NCOA7, COMTD1, WDR59, DHX30, CDK11A, UBL5, SCG3, GLOD4, NDUFA10, MARK4,
NSRP1, SFPQ, RAB37, TMEM94, PUS3, CELSR2, GNAL, SIRT6, RABL2B, FRRS1, EEF1AKMT4-ECE2, GALK2, EXD3, MCHR1, LDHA, HAUS5, DAAM1, MAN1A1, ARIH2, PDK4, ZBED5, VRK1, SEMA4B, PMPCA, ACTR8,
PPM1D, ZDHHC9, BMAL2, EPB41L4B, LHFPL4, LATS2, NPHP1, CENPQ, OBSCN-AS1, GPR6, SLMAP, SYT14, RPTOR, PTCH1, DDX25, TMEM268, NOM1, COPS6, WIZ, UBE4B, TOP3B, TAF2, DNAJC25, PPM1M, HSD17B7,
ARB2A, PRICKLE4, MCM3AP, OTULIN, TENM4, IST1, EDC3, INTS14, EIF4E2, ITGA7, CD300LG, CSTPP1, ABCD4, CISD3, NGEF, OSBP2, RPS20, TAF4, COA3, CENPB, AGPS, DPY30, SNTG1, NCBP3, ZFAND2A,
ZSCAN12, DGCR8, LTO1, RND3, STIM2, RPS17, PCDH9, DTD1, RPS27, PRKCE, ENC1, GGCT, ATXN1L, ARG2, SPAG9, RDX, TLCD3B, MARCHF4, ACTL6B, ZNF274, NUB1, NDUFB9, STARD5, AP3B2, LTBP3,
PLEKHM3, VMA12, OSGEPL1, NECAB3, LUC7L, KLLN, ALAS1, ZNF326, CDC16, ABCA3, SLC41A3, RPL7, VWC2L, CHST8, PSMD7, TMEM120B, CAMK2B, ZBTB40, LRRC8D, POLR2C, EIF2B5, KARS1, TTLL4, GPR158, APOC4,
ZNF501, ERAL1, ZNF205, OAZ1, ACSM1, YDJC, PMPCB, H4C1, NFAT5, ERCC1, CTXN2, DRC4, MICB, CEP120, ZNF529, CENPT, CNOT6L, DTNBP1, UBE2W, SPPL2A, ERLIN2, USH1G, KLHDC1, CCDC121, C18orf54,
DYNC2H1, ZNF212, JRK, LTBP4, SRARP, G6PC3, PLXDC1, STK3, GFM1, C2CD2, ACADM, P2RX6, ABHD12, SLC2A11, BAK1, LAP3, EXT1, MEP1A, BCL2L2, LGALS8, AP3S2, SEC14L5, ZSWIM1, GINM1, FBXO45,
MED4, RND1, ZCCHC2, C15orf61, VPS36, POLR2A, CDC27, SEMA3G, TOMM22, TDRKH, RNF8, KATNIP, SELENOH, STXBP2, ELAC2, CEACAM1, ABCB10, SNRPG, YBEY, PSMB7, PKMYT1, MTHFD2L, PDGFD, PCNX1, DCUN1D4,
FER, RBM23, REV1, VSIG10, PINX1, ARHGAP5, C17orf75, PKLR, GPKOW, TMTC2, TMEM82, YTHDF3, SLX9, NPRL3, JUNB, NAE1, ANKRD24, THADA, ALDOC, SPMAP2L, CNKSR3, ADGRL1, TOR1AIP1, ZNF609, IDH3B,
CDH23, YIPF2, ZNF354B, UCKL1, GGNBP2, STMN3, RBM17, DYNC1I1, SEMA4C, SMIM30, UGGT1, DOCK6, ITGA3, ALG5, RNF38, SPATA20, SRRM1, PPFIA3, MAP1S, THAP11, TMEM222, MSH3, CCND1, SMO, TNFSF13,
ACSL3, CASP10, ZCCHC4, SYMPK, MZT2A, BUB3, FAH, PIKFYVE, ACOT7, TM2D1, CAPS2, CNTNAP2, PCK2, MYLIP, PSMB3, RAB2B, TSPYL2, MAN2A2, TMEM203, TMEM179, DNAJC2, TNPO2, TBPL1, RAB32, VNN3P,
JMJD4, ZFYVE9, PTK7, TGFBI, PKD2, C14orf119, BLOC1S1, AKAP7, AFP, R3HCC1, TEX2, MTSS1, PIEZO1, RIMOC1, NDUFC2, STK10, PREX1, TIGD1, RANBP3, DCXR, YTHDF2, MTERF1, ZNF395, FBXO25, RPS21,
FXN, WARS1, GTF3C1, GDNF, DVL2, SOX7, LMBRD2, DDX27, ZKSCAN3, ATAD5, ACBD7, STUM, TAS1R1, N4BP1, SLC35B3, NDUFS4, SMAD2, DLST, ARK2N, PPP1R3C, VTN, POLR2I, RPS7, WASHC2A, LPIN1,
NLRC5, LTAP1, ADNP, DHX8, MRPL45, WRN, SEC24A, RUNDC3A, VPS16, GGACT, FAM107B, ANXA2, SNX27, CBX4, FBXW2, ZSWIM7, SAR1B, WASHC2C, RAB33B, CEBPZ, NDUFS5, ECE2, KLHL23, TDRD7, USP42,
TMEM181, CALD1, ZFR, EHD2, TACO1, ZFAND2B, SNAPC5, PPAN, CORO7, THOC3, TOR1A, AGFG1, UGT2A3, FAM186A, CSMD3, ANKRD2, PDXP, SEC62, ZFAND5, PTBP1, ZNF23, SYNCRIP, RAD51C, COA1, PLCB1,
FOXA3, UBE2K, PLEC, C7orf57, SLC51A, CLNS1A, PPP1CB, TNNT1, NDUFS7, AARS2, USP36, EXOSC7, ANKRD28, WDR70, SMAD7, CSNK2A1, CCDC66, DAPK2, ZNF268, SMIM8, TIPARP, BNIP3, BRF2, HMGCS1, ZDHHC2,
INO80B, SMARCC2, HACD2, ITGA9, RRP15, PDGFRB, C19orf53, BRI3, EFCAB12, SSNA1, TRABD2B, PCM1, PCSK1, STX8, ZNF232, HTR5A, IFT46, ODAD4, BACE1, MFSD1, CALB1, TBC1D20, TRAPPC3, NSUN5, SPTBN1,
FBXL20, POM121C, UMPS, DDX47, UTP15, SLC35B1, DNAJC18, USP54, SNX1, ACP2, MAP2K6, CCDC110, MLXIPL, TRIM16L, AMDHD2, TRAF7, SORBS3, NFE2L2, MISFA, PRMT2, HNRNPF, KIFC3, FNDC3B, CCNE1, KANSL3,
KRI1, MRM2, NELFE, SUN3, AMZ2, ZBTB38, GEMIN7, TCF12, DNER, NKX2-1, AREL1, ZNF30, CYP1A1, H2BC12, PMEPA1, ARSB, MAP3K13, SLC27A5, FAM135B, ABITRAM, PCLAF, CGRRF1, TRUB1, AMDHD1, MST1R,
THEM4, ABHD11, APOC2, ADAM22, PITPNC1, CDCA4, VPS72, RGS3, AKT2, SKP1, ATAD3A, KIF23, DENND4B, TENT4A, LAMP3, LTBP1, GABBR1, ESPL1, PPIG, C10orf90, PDS5A, TTI2, MRM3, TPST1, LHFPL5,
CCN2, IGFL4, PACSIN2, PLA2G4D, NSMCE2, GOSR1, MEIS1, CORO7-PAM16, CFDP1, HDAC5, MYL6, DUSP19, LGR4, CYBRD1, ADPRS, RCL1, SLC25A10, ATN1, HSP90AA1, SMIM26, SERPINA11, SYNE2, MYCBP2, KPNA5, C7orf25,
NUDT13, NSG2, GLRA1, SAAL1, B3GNT7, POLDIP2, PKP3, RDH10, PRMT7, H6PD, TSEN15, LPP, FHAD1, MITD1, KBTBD4, DR1, CARD10, PRELID2, SELENOK, API5, TIMMDC1, IER2, FILIP1L, METTL2A, SNRNP27,
MYO15B, CPE, TKFC, PSPH, TSPAN9, CMTM3, MPLKIP, C2orf81, ATXN7L3, STK25, KHNYN, SKAP1, THAP7, MGST3, LRRC75B, SERTAD2, ADD1, FAM114A2, KIAA1217, PPP2R3B, SIK2, RAD51AP1, PLK2, RARA, LTBR,
DXO, NMRAL1, TNRC6B, CRIPT, TBC1D15, FERRY3, EDC4, MAML3, EXOSC6, KCTD5, SUMO1, ZNF846, TBC1D10A, FAM237A, TMEM68, MRPS6, ZNF530, INTS12, ZMYND8, MCOLN1, TRMT6, MTG2, HMGN4, UBAP2L, JSRP1,
ACVR1B, BCL9L, MCAT, FOXN2, PSMA3, MTG1, TGFBR3, MAPK8IP2, ABHD13, RHBDD1, FBXO33, ADGRG6, NR3C1, INPP5K, HEMK2, EEPD1, BACH2, CFAP65, POLR2D, F5, HIKESHI, DNAJC25-GNG10, SLC1A5, HRCT1, ARHGEF18,
CTSH, SNRPB2, PTPRS, KCTD9, ZNF391, NCBP2AS2, SYT4, NUTM1, RPH3AL, SKIC2, RHOH, SSR2, TFEB, BRSK2, TRABD2A, KIAA0232, RCAN1, EXOSC9, FGGY, RMI2, ETV6, SVOP, ACTR6, DIAPH1, IGF2BP2,
IFI35, SUDS3, PPME1, ZSCAN25, PPM1H, PRPSAP1, SF3B6, EXOC2, DNAAF4, NDUFC2-KCTD14, SETD6, LMTK2, MBTPS2, PHF10, CISD1, ACTR3, PDIA5, NDUFAB1, SCRIB, DBNL, RPP21, UBB, PDE2A, STX16, EIF3F,
ARHGEF2, OAZ3, ALDOA, C11orf65, NAGA, IFRD1, PSMG4, FZD1, PER2, CPSF6, CHMP1B, ZNF781, QKI, LIG4, RFFL, EYA1, PSMC2, TMEM230, FGFR1, HS3ST2, TRMT10C, TAF8, SVBP, ZNF48, TIGD2,
PSMD4, TCFL5, ATAD3B, SLC7A7, CHRNA6, VPS51, THSD4, NFKB2, ASB1, ZNF461, EPRS1, ACVR1C, MRPL46, UNC80, AP3S1, KDM1A, FANCD2, FAM20A, MRPL39, PLCH1, TBC1D23, ADAP1, ZNF117, NGLY1, CRYZ,
CCZ1, MVP, MTERF4, SEPTIN11, FBXO15, GIT1, HSD17B11, PHRF1, DUSP6, WDR25, EFNA3, LHX3, MRPS10, NPTN, RASA1, SMCHD1, MAFB, UBXN4, OPRM1, VPS37A, RPF2, DPH1, ARHGAP25, SEPTIN8, MAPK11,
JPT1, ZNF514, BRWD1, ZNF202, PDXDC1, SLC44A1, HRH3, CCSER2, MAPK6, ELOVL6, SLC35F1, SRRM3, NABP2, SH3YL1, SCRT1, ADRM1, DDIAS, FOXJ3, CAMSAP3, PTEN, STX16-NPEPL1, NPR1, PIGU, PRPF18, PECR,
SMARCAD1, DHRS4L2, RLF, LGMN, GON4L, ZBTB8B, NEK1, NOXA1, STOX1, MED13, ASAP2, TJP3, CRIPTO, TNFSF4, DBT, POU3F1, RSAD1, TLX1, PATL2, VPS33A, RAB27A, GFM2, TINF2, TIMM23B, CFAP54,
SPATA17, SPRYD4, TIGD6, ZC3HC1, HHATL, YME1L1, SERINC5, NPDC1, AP1B1, BBOX1, HTR1A, SNRPC, KLHL20, RPL37, PHF14, SESTD1, MTHFD1L, FAAH, PURG, ANKRD11, NAPG, SPATA4, SERINC3, FITM2, ZNF219,
CHD2, SYN1, CBLN3, ATF7IP2, TMX1, UBA52, FBXW8, ZNF652, POLR2E, NHSL1, CCDC138, HMOX2, RNF43, RFC5, SECTM1, TAF1, NOC4L, PSMD1, AGPAT3, EXOC7, GDF15, DNAJB1, BHLHE41, LONRF3, CYB561A3,
ZNF554, GRIA2, CFAP210, NXF1, C5orf63, SENP1, GSTO1, CFAP57, GNAI2, EGLN3, DNAJB12, ZBTB4, CDCA2, ALG1, SLC31A1, RERE, LSM10, LIN54, RBM18, ZNF628, NUDC, SLC5A3, WDR24, CIB4, LDHD,
SMG8, GRM2, TERF2IP, ELL, C1QBP, CCDC174, INTS1, HSPA1L, SPHK1, KAT14, GGH, CALM1, INO80B-WBP1, CHRNB4, RELB, DCTN1, SCAND3, ZNF747, TRIAP1, PYGB, FSAF1, ELOVL1, RAP1GAP, RNF130, GABRE,
PHOSPHO2, ACSL6, ARG1, TATDN3, NXN, ATL2, GTSE1, MYO1B, KLHL8, PCGF1, MRO, MAPK8IP1, C2CD5, PPL, DGKG, EVPL, HEMK1, POLR2J, ORC5, DHX16, OTUD7B, MCM8, CCDC102A, B2M, ARHGEF1,
SOCS7, ACTN3, TMC6, FAM177B, FCHO1, SULT1B1, PAQR3, PLS1, LOXL1, PTDSS2, ACP1, SLC45A4, ASXL1, MAP2K2, ZC3HAV1L, CLCN7, TMEM39B, BEND3, TRIB3, CD8A, CCDC117, RPS6KA3, SEZ6, HNRNPA1, RBBP9,
HSPA1B, USP40, ZNF3, GLMP, PPIL3, DIABLO, COPS2, TRIM50, FTSJ1, KIDINS220, PGAM5, MAST3, CTNNBL1, MTMR9, GTF3C3, ZBTB41, DPY19L1, EBNA1BP2, THOC5, EHHADH, TCAF1, ARID2, PRCP, USP14, KIFC2,
GOT1, LRRC71, RFC1, SLC39A11, PDK2, MRPL30, COQ5, CDC42SE2, RRP8, PIAS4, SCN4B, ATOH8, KLHL18, ESF1, GRN, OSGIN1, SEPTIN1, VIRMA, UGT2B10, NDUFB6, ACTG1, CHMP3, CARD19, MSI2, IKZF3,
FGD4, ULK4, C5orf15, SNW1, CRLS1, TRDMT1, CAST, CDC42, ABRAXAS2, LCAT, SLC5A2, CENPU, CHCHD7, BCL2, GHR, MLLT1, SMARCAL1, ATP6V0B, HIC2, C15orf40, ATF6, BPHL, VGF, XPOT, INHBE,
RBM15B, CD24, DNAJC1, SLC23A2, FYN, MET, FBXL12, NDUFAF5, ZNF321P, EHMT1, SLC46A1, APMAP, TMEM135, FLT3LG, PARG, SUGCT, SRFBP1, HID1, ZNF253, COG1, DNLZ, SKP2, COX5B, PLAG1, SEC13,
WASHC5, IZUMO4, TRPM4, WDR54, CCDC192, ZDHHC12, SEC14L1, TMEM138, REPIN1, IDH1, COPS4, RAB3C, BCL6B, C8orf33, RAP2B, KCNK12, SFI1, TENT4B, ELP1, INTS6, RAB3GAP2, CCDC85A, CIMIP2C, TNFRSF10A, HAAO,
ZNF280D, SCAMP5, CHCT1, PSTK, ANKRA2, THAP8, CACNG2, ENTR1, FGF9, GPN3, RNF145, MASTL, RRM2B, ST6GAL1, PGBD5, CALM2, EXTL3, MNS1, TIMM17A, ERV3-1, HDGF, MKNK1, CARS1, PHLPP1, METTL3,
GIPC1, RBM28, ERLEC1, NOSIP, ZNF782, MRPL12, CRISPLD2, TMEM134, PGCKA1, MRPS16, DDX55, NT5DC1, MFSD11, KIAA1586, ASB3, TMEM44, MTMR11, CALM3, TEX14, LAMP1, TMEM131, RASSF4, NDUFB10, KDSR, CCDC83,
LIMA1, RESF1, GET4, EOGT, BAZ2A, STARD6, NIT2, NEMF, CHFR, C2CD3, ZNF473, ALG3, MRPL38, GADD45B, SIKE1, PAXBP1, NOP10, DDX19B, KIF9, WDR53, EPOR, CITED2, ZNF207, ZNF638, PUS7L,
BAIAP2, RCC1L, DYRK4, AXL, FAHD1, PCBD2, PSCA, TOX4, NSA2, BHLHA15, CLN6, ISLR2, ASB9, TIMP2, VWA8, KDM2A, MRPS5, RIBC2, USP39, TMEM167B, WDR45B, GPHRB, LZTS3, CDK19, SVIP,
ZNF251, INHBA, NOL9, PRMT9, POLR2M, MIEF2, MMUT, WNT2B, KCNQ2, TACC3, STN1, FBXO34
